Organism: Danio rerio
Source: ZFIN single-gene phenotypes, by affected structure or process
Aspect: zebrafish anatomy

Genes whose perturbation gives this phenotype (5):
- foxh1 (forkhead box H1): (absent) foxh1<m768/m768> ZDB-PUB-151201-2
- tdgf1 (teratocarcinoma-derived growth factor 1): (absent) tdgf1<m134/m134> ZDB-PUB-151201-2
- gdf3 (growth differentiation factor 3): (absent) gdf3<zy52/zy52> (AB) ZDB-PUB-171117-6; (absent) gdf3<zy51/zy51> (AB) ZDB-PUB-171117-6
- wnt11f2 (wnt 11, family member 2): (increased width) wnt11f2<tx226/tx226> ZDB-PUB-970602-19; (decreased length) wnt11f2<tx226/tx226> ZDB-PUB-970602-19
- cdh1 (cadherin 1, type 1, E-cadherin (epithelial)): (filopodium decreased amount) WT + MO6-cdh1 ZDB-PUB-050523-7

Further genes annotated to more specific terms (4):
- ezrb (ezrin b)
- foxa3 (forkhead box A3)
- myo1b (myosin IB)
- ppp1r12a (protein phosphatase 1, regulatory subunit 12A)

Phenotype: axial hypoblast
Region of the hypoblast that is located along the rostral-caudal axis of the embryo.
Identifier: ZFA:0001378
Parent terms: is a anatomical entity; is a portion of tissue; part of hypoblast
Child terms with annotated genes: anterior axial hypoblast (5)
